ELTOPRAZINE
Homo sapiens, Probes & Drugs

Targets (11):
- ADRA1A (adrenoceptor alpha 1A): biochemical pActivity 6.1
- ADRA2C (adrenoceptor alpha 2C): biochemical pActivity 5.51
- ADRB1 (adrenoceptor beta 1): biochemical pActivity 6.38; cellular pActivity 4.8
- DRD2 (dopamine receptor D2): biochemical pActivity 5.96
- HRH1 (histamine receptor H1): biochemical pActivity 5.41
- HTR1A (5-hydroxytryptamine receptor 1A): agonist; biochemical pActivity 7.72
- HTR1B (5-hydroxytryptamine receptor 1B): agonist; biochemical pActivity 7.28
- HTR2A (5-hydroxytryptamine receptor 2A): biochemical pActivity 5.82
- HTR2C (5-hydroxytryptamine receptor 2C): antagonist
- HTR3A (5-hydroxytryptamine receptor 3A): biochemical pActivity 5.94
- SIGMAR1 (sigma receptor chaperone 1): biochemical pActivity 5.03
